# Charcot-Marie-Tooth disease type 4H

Organism: Caenorhabditis elegans
Source: Alliance of Genome Resources disease annotations
Evidence codes: IEA electronic annotation; IMP mutant phenotype

A Charcot-Marie-Tooth disease type 4 that has material basis in mutations in the gene encoding frabin (FGD4).

Associated genes (1):
- exc-5 (DH domain-containing protein): implicated, IMP (rh232) PMID:21889936 | implicated via orthology, IEA based on FGD4 (Hsa), Fgd4 (Mmu)

Identifier: DOID:0110192
Synonyms: Charcot-Marie-Tooth disease, autosomal recessive, type 4H; Charcot-Marie-Tooth disease, demyelinating, autosomal recessive, type 4H; Charcot-Marie-Tooth disease, demyelinating, type 4H; Charcot-Marie-Tooth neuropathy, type 4H; CMT4H; FGD4-RELATED CONDITION
Parent terms: is a Charcot-Marie-Tooth disease type 4; is a autosomal recessive disease
